Organism: Mus musculus
Source: Gene Ontology annotations
Aspect: biological process
Evidence codes: IDA direct assay; IMP mutant phenotype

Genes annotated directly (2):
- Gnrh1 (gonadotropin releasing hormone 1): acts upstream of or within, IMP PMID:10803590
- Umodl1 (uromodulin-like 1): acts upstream of or within, IDA PMID:23190605

Further genes annotated to more specific terms (7):
Amh, Hyal3, Mfn2, Ptger4, Rac1, Src, Zp3

GO term: regulation of ovarian follicle development
Any process that modulates the frequency, rate or extent of ovarian follicle development.
Identifier: GO:2000354
Parent terms: is a regulation of developmental process
Regulates: regulates ovarian follicle development
Child terms with annotated genes: negative regulation of ovarian follicle development (2); positive regulation of ovarian follicle development (5)
